etacrynic acid pharmacodynamics pathway
Rattus norvegicus, Rat Genome Database Pathway Ontology annotations

The pathway of etacrynic acid-target interaction and of the biochemical or physiological responses to drug. The drug acts by inhibiting sodium-potassium-chloride contransport in the ascending loop of Henle. Genetic variations can cause differences in the response of the organism to the drug.

Identifier: PW:0002045
Parent terms: is a etacryninc acid drug pathway
Evidence codes: ISO sequence orthology

Genes annotated directly: ISO from SMPDB (33):
- Aqp1 (aquaporin 1)
- Aqp2 (aquaporin 2)
- Aqp3 (aquaporin 3 (Gill blood group))
- Atp1a1 (ATPase Na+/K+ transporting subunit alpha 1)
- Atp1a2 (ATPase Na+/K+ transporting subunit alpha 2)
- Atp1a3 (ATPase Na+/K+ transporting subunit alpha 3)
- Atp1a4 (ATPase Na+/K+ transporting subunit alpha 4)
- Atp1b1 (ATPase Na+/K+ transporting subunit beta 1)
- Atp1b2 (ATPase Na+/K+ transporting subunit beta 2)
- Atp1b3 (ATPase Na+/K+ transporting subunit beta 3)
- Atp1b4 (ATPase Na+/K+ transporting family member beta 4)
- Clcnka (chloride voltage-gated channel Ka)
- Fxyd2 (FXYD domain-containing ion transport regulator 2)
- Nr3c2 (nuclear receptor subfamily 3, group C, member 2)
- Scnn1a (sodium channel epithelial 1 subunit alpha)
- Scnn1b (sodium channel epithelial 1 subunit beta)
- Scnn1g (sodium channel epithelial 1 subunit gamma)
- Slc12a1 (solute carrier family 12 member 1)
- Slc12a3 (solute carrier family 12 member 3)
- Slc12a6 (solute carrier family 12, member 6)
- Slc14a2 (solute carrier family 14 member 2)
- Slc1a1 (solute carrier family 1 member 1)
- Slc22a2 (solute carrier family 22 member 2)
- Slc22a6 (solute carrier family 22 member 6)
- Slc38a4 (solute carrier family 38, member 4)
- Slc3a1 (solute carrier family 3 member 1)
- Slc3a2 (solute carrier family 3 member 2)
- Slc6a20a (solute carrier family 6 member 20a)
- Slc7a5 (solute carrier family 7 member 5)
- Slc7a6 (solute carrier family 7 member 6)
- Slc7a7 (solute carrier family 7 member 7)
- Slc7a8 (solute carrier family 7 member 8)
- Slc7a9 (solute carrier family 7 member 9)
